Organism: Homo sapiens
Source: Enrichr library Rummagene transcription factors
Set type: gene sets mined from supplementary tables of open-access papers
Resource: https://rummagene.com/

Genes (19):
- CCDC171 (coiled-coil domain containing 171)
- CDH1 (cadherin 1)
- COA6 (cytochrome c oxidase assembly factor 6)
- DCLK1 (doublecortin like kinase 1)
- ELOVL7 (ELOVL fatty acid elongase 7)
- GAS2L3 (growth arrest specific 2 like 3)
- IL17RD (interleukin 17 receptor D)
- ILDR2 (immunoglobulin like domain containing receptor 2)
- KITLG (KIT ligand)
- NUCB2 (nucleobindin 2)
- OPTN (optineurin)
- PIF1 (PIF1 5'-to-3' DNA helicase)
- ZNF160 (zinc finger protein 160)
- ZNF292 (zinc finger protein 292)
- ZNF347 (zinc finger protein 347)
- ZNF493 (zinc finger protein 493)
- ZNF600 (zinc finger protein 600)
- ZNF665 (zinc finger protein 665)
- ZNF880 (zinc finger protein 880)

Set: PMC6522544-41467 2019 9937 MOESM7 ESM.xlsx-KIM MYC AMPLIFICATION TARGETS D-Unnamed 0 MYC
Study: PMC6522544
